Organism: Homo sapiens
Source: Harmonizome dataset NURSA Protein Complexes
Set type: protein complex
Association: protein-protein complex associations by identification of protein in complex recovered using IP-MS
Measurement: protein complex by immuno-precipitation followed by mass spectrometry

Genes (30):
- TUBB2A (tubulin beta 2A class IIa)
- DCD (dermcidin)
- HSPA5 (heat shock protein family A (Hsp70) member 5)
- RPL11 (ribosomal protein L11)
- FIZ1 (FLT3 interacting zinc finger 1)
- KPNA2 (karyopherin subunit alpha 2)
- RPL12 (ribosomal protein L12)
- HSPB1 (heat shock protein family B (small) member 1)
- POLR1E (RNA polymerase I subunit E)
- DDX17 (DEAD-box helicase 17)
- TUBA3E (tubulin alpha 3e)
- LMNA (lamin A/C)
- LYZ (lysozyme)
- HSPA1B (heat shock protein family A (Hsp70) member 1B)
- NUCLEOLIN (nucleolin multifunctional protein)
- NUMA1 (nuclear mitotic apparatus protein 1)
- ACTG2 (actin gamma 2, smooth muscle)
- ITPKB (inositol-trisphosphate 3-kinase B)
- ACTG1 (actin gamma 1)
- RPL7 (ribosomal protein L7)
- MYH9 (myosin heavy chain 9)
- FLNA (filamin A)
- TOP2A (DNA topoisomerase II alpha)
- ISX (intestine specific homeobox)
- NCBP1 (nuclear cap binding protein subunit 1)
- HSPA2 (heat shock protein family A (Hsp70) member 2)
- HSPA8 (heat shock protein family A (Hsp70) member 8)
- TUBB6 (tubulin beta 6 class V)
- RBBP7 (RB binding protein 7, chromatin remodeling factor)
- NCBP2 (nuclear cap binding protein subunit 2)

Set: BL6854 (NCBP2)
